Organism: Drosophila melanogaster
Source: Gene Ontology annotations
Aspect: biological process
Evidence codes: IBA biological aspect of ancestor; IDA direct assay; IEA electronic annotation; IMP mutant phenotype; TAS traceable author statement

Genes annotated directly (12):
- Patronin (patronin): involved in, IMP PMID:20946984; IMP PMID:26659188; IBA
- Apc (APC-like): involved in, IBA
- alpha-Spec (alpha Spectrin): involved in, IMP PMID:15916948; IEA
- Cep135 (Centrosomal protein 135kDa): involved in, IMP PMID:22898782
- dar1 (dendritic arbor reduction 1): involved in, IMP PMID:21368042
- Mnat9 (microtubule-associated Nat9): involved in, IDA PMID:33479178
- tacc (transforming acidic coiled-coil protein): involved in, TAS PMID:12325124
- shot (short stop): involved in, IMP PMID:14738730; IMP PMID:22764224
- Vhl (von Hippel-Lindau): involved in, IMP PMID:20388653
- Apc2 (Adenomatous polyposis coli 2): involved in, IBA
- beta-Spec (beta Spectrin): involved in, IMP PMID:15916948; IEA
- spas (spastin): involved in, IDA PMID:30837315

GO term: negative regulation of microtubule depolymerization
Any process that stops, prevents, or reduces the frequency, rate or extent of microtubule depolymerization; prevention of depolymerization of a microtubule can result from binding by 'capping' at the plus end (e.g. by interaction with another cellular protein of structure) or by exposing microtubules to a stabilizing drug such as taxol.
Identifier: GO:0007026
Synonyms: down regulation of microtubule depolymerization; down-regulation of microtubule depolymerization; downregulation of microtubule depolymerization; microtubule stabilization; negative regulation of microtubule disassembly
Parent terms: is a negative regulation of microtubule polymerization or depolymerization; is a regulation of microtubule depolymerization; is a negative regulation of protein depolymerization; is a negative regulation of supramolecular fiber organization
Regulates: negatively regulates microtubule depolymerization
